COV504
Homo sapiens, Harmonizome dataset DepMap CRISPR Gene Dependency

cell line derived from ovary (Cancer Cell Line Encyclopedia)

Link: https://depmap.org/portal/cell_line/ACH-001048
Set type: cell line
Association: gene-cell line associations by sensitivity of cell line to gene knockdown
Measurement: relative cell proliferation

Genes (307):
ROGDI, KLHDC7A, TPCN1, SLC10A7, ZNF497, OR10W1, TNKS, FOXD4L5, MAS1L, KRT2, ZIC4, ALDH18A1, MFSD12, CD52, CRYGB, ID1, ARMH3, LRRC58, SSR1, GZF1, SLC27A3, CRHR2, SLC6A17, EMP2, TRIM35,
UGT2B28, ZIC1, PLSCR4, USP27X, NLGN3, UPK3A, CHFR, DIAPH1, SLC2A13, S1PR4, STC2, GSX2, SLC22A1, IL17A, TM4SF4, CA3, CERT1, ABI2, OR8H2, GALNT4, SPTLC2, GPD1L, C8G, RYR1, SLC2A6,
IFNA4, SYNGR4, IFRD2, ITGB7, PRSS33, SMCP, LHX1, ZNF444, SNAI3, ENG, FOXP1, SGMS1, SLC38A10, ENAM, MLNR, HOOK3, TEAD4, SEPTIN10, MMACHC, LRIT1, CYLC1, CXXC5, CDH23, MCF2L, KLF14,
TEKTL1, PFN2, CLEC16A, CLDN4, MAP4, TFAP2D, WDR62, CREB3L2, HS3ST2, IFIT2, OXGR1, ZNF581, ZBED3, POU3F3, CHAD, RHOXF2B, ZNRF1, SIRPD, MPLKIP, TM9SF2, MPDU1, TSPYL2, GPR141, YIPF2, POMC,
MIF4GD, PMFBP1, OR1J4, APOL6, EPHB3, UBXN2B, CCDC34, CCL2, EVA1A, STRN, SLC6A9, SLC22A3, EPHX4, DYDC1, ANKH, SH3TC1, GNAI3, PLA2G7, PTPN9, XKR4, OR12D3, METTL2B, F5, ZNF264, P2RY11,
NACC1, FAM110A, NLRP2, CAMKK2, NAP1L5, USP11, B3GNT6, UTF1, IER5L, LRRFIP1, BCAR3, DMTF1, PLSCR3, NR1D2, FTSJ1, SCRIB, LY6H, PGGHG, SCG3, ASNS, KRT24, KLHL10, GNA15, SFT2D3, AQP1,
SZRD1, SLC22A4, EPHA7, SEC62, HOXB9, CABP1, GNMT, PIGL, FGFR1OP2, SIRAL2, CHST8, CYTH3, OR5H6, NXPH4, EXD3, TMEM18, STK31, CD80, TRIM14, PDIA3, ZNF212, H4C13, PLAUR, WFDC1, C19orf25,
HSPA2, PRLH, COG5, NHLRC1, H4C1, RAB5C, TMEM54, MAPK13, SLC4A11, AMDHD1, ARHGAP22, SLC25A24, PXN, CX3CL1, OXLD1, CCL4, HTN3, MMP21, GGNBP2, UBE2G2, CRTAM, AKAP13, PCDH17, NPR1, PRKD3,
SLC39A14, ASCC1, MPRIP, KCNH4, HDAC7, PLA2G4A, TRAPPC13, UIMC1, CACNA1S, GRB14, BMP2K, DCAF8L1, ZBTB8B, FAABTP, TTC21B, RNASE9, CDC50A, BRI3, PRRT1, WNT6, APCDD1L, OR10H4, GNPNAT1, SYNGR3, ABCD4,
SHOC2, AQP12B, RFXAP, LCN2, OR6V1, VTCN1, GPR132, VSIG10L, DRD3, LASP1, EXOC4, ANKRD13D, SLC11A2, KLHL3, TAS2R7, CENPX, ENGASE, ELMO2, PIGM, CRNN, MRGPRF, TRPT1, DPM1, FHIP2A, RANGRF,
ZEB1, PIGT, CRK, ADRB3, SPMIP6, SOS1, PI4KB, NXPH1, TMEM52B, PAIP2B, CCL23, GLTPD2, TSPYL5, HCN3, PAK4, TMEM250, PILRB, PBX1, KRT84, SHKBP1, ZNF778, HTR1E, NMNAT1, EEF1D, HSPB2,
DCSTAMP, SEPTIN5, AGO2, MTPN, DST, DCC, OR8J3, WDR38, OR8I2, THEMIS2, NELL2, GRM6, SLC7A5, RAB40AL, SSTR3, POU5F2, TRAPPC12, GASK1B, MTRR, HSD17B12, SEPTIN12, TBC1D10C, GSTA5, AREG, HOXB6,
TTLL2, VIT, SOWAHC, SRMS, PCDH1, OR2M3, OR1Q1
